Cell type: VSTM2A+ circular smooth muscle cell, urethra female
Species: Homo sapiens
Database: Human Reference Atlas ASCT+B tables
Located in: urethra smooth muscle layer
Organ: urethra female
References: DOI: 10.1002/path.5751

Gene markers (3):
ACTA2 PCP4 VSTM2A
